Disease: Neu-Laxova syndrome 2
Species: Drosophila melanogaster
Database: Alliance of Genome Resources disease annotations
Description: A serine deficiency that is characterized by multiple fatal malformations including ichthyosis, microcephaly, central nervous system abnormalities, limb deformities, intrauterine growth restriction, proptosis, anasarca, and micrognathia, and has material basis in autosomal recessive inheritance of mutation in the PSAT1 gene on chromosome 9q21.1, causing issues producing the amino acid serine.
Identifier: DOID:0080075
Parent terms: is a serine deficiency; is a Multiple Abnormalities
Evidence codes: IEA electronic annotation

Associated genes (1):
- CG11899 (uncharacterized protein): implicated via orthology, IEA based on PSAT1 (Hsa), SER1 (Sce)
